MYF6 (myogenic factor 6)
Homo sapiens, ChEA3 tissue library, all tissues

Content: genes co-expressed with the factor in samples of this tissue

Co-expressed genes (300):
MYOZ1, PYGM, MYBPC2, SLN, ATP2A1, CASQ1, CACNA1S, RYR1, AMPD1, TMOD4, SCN4A, TRDN, MYH2, TNNI2, MYBPC1, ANKRD23, TXLNB, MYOT, KLHL41, CA3, TNNT3, C10orf71, UCP3, RP11-766F14.2, MYLK2,
CKM, MYH1, TNNC2, KLHL38, MYPN, FBP2, PDLIM3, MYADML2, RPL3L, SMTNL2, XIRP2, PPDPFL, TRIM54, DHRS7C, SMTNL1, ENO3, NT5C1A, NEB, ADSS1, SYPL2, MYL1, SMCO1, STAC3, PPP1R3A, TNNT1,
ACTN3, HJV, ASB10, TMEM38A, ACTA1, VGLL2, SGCA, PGAM2, PEBP4, FITM1, LRRC39, FHL3, PERM1, LMOD2, ABRA, APOBEC2, KLHL40, CACNG1, OBSCN, PRKAG3, COX6A2, ASB2, TCAP, DUSP13B, CMYA5,
SH3BGR, PPP1R3C, LRRC14B, YIPF7, MYOZ3, CORO6, MB, TMEM52, ASB5, USP13, RPL7P3, SRL, SHISA4, CAVIN4, STYXL2, DUSP29, AGL, COQ8A, JPH2, PLPP7, JPH1, SVIL, FBXO40, CLCN1, KCNJ12,
TNNC1, LRRC2, SGCG, NRAP, PGM1, ART1, CALML6, ALPK3, MSS51, FHL1, TPM2, TCEA3, FYCO1, CAND2, SEMA6C, PFKFB1, MYOM3, CH17-472G23.4, LDB3, PROB1, CLIC5, KBTBD12, LRRC20, RBM24, RP11-451G4.2,
MYOM1, SMYD1, ART3, MYOM2, ASB11, ANKRD2, PACSIN3, MYO18B, ASB15, MYL11, UNC45B, TTN, CKMT2, SMPX, TRIM63, PHKA1, BIN1, DCAF6, TACC2, ABLIM2, RTN2, CSRP3, PFKM, SRPK3, TNNI1,
SYNPO, GAMT, SPEG, AC013461.1, MUSTN1, PDE4DIP, ADPRHL1, TBX15, SYNPO2L, FXYD1, SLC25A4, ACTN2, KLHL31, CACNB1, HSPB8, IDI2, DDIT4L, CAP2, SYNM, HSPB6, YBX3, POPDC3, CLTCL1, PPP1R27, FBXO32,
CFL2, HSPB2-C11orf52, MYH7, HHATL, PTP4A3, WI2-1896O14.1, DES, XIRP1, PADI2, MYLK4, KLHL34, LMCD1, OPTN, STBD1, SNTA1, SPTB, DUSP26, GYS1, MYO18A, MYL3, PPP2R3A, MACROD1, PLCD4, LDHD, HRC,
ACHE, HSPB2, DYRK1B, CHRND, GPD1L, AGBL1, MAMSTR, KCNJ11, KLHL30, KIF1C, PRKAA2, ANKRD39, RP11-64B16.2, ZYG11B, RAPSN, NEXN, PKIA, PHKG1, SLC25A12, S100A1, ASB14, HOXC10, SCN1B, PPP1R1A, CYB5R1,
RRAD, FSD2, RHOBTB1, UBR3, CACNA2D1, BTBD1, CAV3, ATP1B4, CACNG6, PPP1R3B, RAD23A, SIX1, DEPTOR, LBX1, ZBTB47, AK1, PHYH, DNAJB5, CHRNA10, OGDH, MAPK12, LMOD3, RGS9BP, LRRC38, SSPN,
KCNS3, NMRK2, MLIP, EPM2A, ATP2A2, CRAT, FHIP1A, PGPEP1L, CHRNG, NNT, NFE2L1, LSMEM1, RNF123, TMOD1, FAM47E-STBD1, KIF13A, RORC, IGFN1, CAPN3, AC007325.4, PPARGC1A, RP5-966M1.6, SETD7, HSPB7, ANK1,
NDUFS1, PPM1J, FNDC5, DNASE1L1, SLC36A2, EEF1A2, NIPSNAP2, FXR1, KCNA7, MFN2, PDK2, DUSP3, ASB12, CUTC, KLHL33, SLC20A2, TMEM233, SVIL2P, EGFLAM, COX7A1, MAP4, PCNT, GMPR, CASTOR2, PPP3CB
